FSIP2 (Homo sapiens): relations recorded in curated interaction databases

FSIP2 interacts with AKAP4 (BioGRID) [PMID 12606363]; ANLN (BioGRID) [PMID 31586073]; BMI1 (IntAct) [PMID 34316702]; CANX (IntAct/BioGRID) [PMID 30021884]; CLUAP1 (BioGRID) [PMID 29615496]; H3C1 (BioGRID) [PMID 36089195]; H3C10 (BioGRID) [PMID 36089195]; H3C11 (BioGRID) [PMID 36089195]; H3C12 (BioGRID) [PMID 36089195]; H3C2 (BioGRID) [PMID 36089195]; H3C3 (BioGRID) [PMID 36089195]; H3C4 (BioGRID) [PMID 36089195]; H3C6 (BioGRID) [PMID 36089195]; H3C7 (BioGRID) [PMID 36089195]; H3C8 (BioGRID) [PMID 36089195]; MAPT (IntAct) [PMID 35063084]; NUP43 (BioGRID) [PMID 26912792]; PRKN (BioGRID) [PMID 35256949, 35987950]; PTEN (BioGRID) [PMID 30631154]; RPL7L1 (IntAct/BioGRID) [PMID 30021884]; TP53 (BioGRID) [PMID 32807901]; YWHAZ (IntAct/BioGRID) [PMID 36931259].